Organism: Homo sapiens
Source: CellMarker 2.0
Tissue: Periodontium
Condition: normal

Marker genes (1):
- MKI67 (marker of proliferation Ki-67): experiment (PMID 35154475)

Cell type: Proliferative cell, Periodontium
Papers: Single-cell RNA landscape of the osteoimmunology microenvironment in periodontitis. Theranostics 2022 (PMID 35154475)
